Organism: Bos taurus
Source: Gene Ontology annotations
Aspect: biological process
Evidence codes: IEA electronic annotation; ISS sequence or structural similarity

Genes annotated directly (2):
- GJA1 (gap junction protein alpha 1): involved in, ISS
- HVCN1 (hydrogen voltage gated channel 1): involved in, IEA

Further genes annotated to more specific terms (21):
- KCNK4 (potassium two pore domain channel subfamily K member 4)
- SLC9A1 (solute carrier family 9 member A1)
- HYAL1 (hyaluronidase 1)
- GPR151 (G protein-coupled receptor 151)
- GPR4 (G protein-coupled receptor 4)
- LGMN (legumain)
- KCNK18 (potassium two pore domain channel subfamily K member 18)
- TRPV1 (transient receptor potential cation channel subfamily V member 1)
- GNAQ (G protein subunit alpha q)
- CTSS (cathepsin S)
- SCNN1B (sodium channel epithelial 1 subunit beta)
- SCNN1A (sodium channel epithelial 1 subunit alpha)
- RAB11B (RAB11B, member RAS oncogene family)
- GPR68 (G protein-coupled receptor 68)
- KCNK3 (potassium two pore domain channel subfamily K member 3)
- KCNK9 (potassium two pore domain channel subfamily K member 9)
- GPLD1 (glycosylphosphatidylinositol specific phospholipase D1)
- MCOLN1 (mucolipin TRP cation channel 1)
- ACER1 (alkaline ceramidase 1)
- CHP1 (calcineurin like EF-hand protein 1)
- INSRR (insulin receptor related receptor)

GO term: response to pH
Any process that results in a change in state or activity of a cell or an organism (in terms of movement, secretion, enzyme production, gene expression, etc.) as a result of a pH stimulus. pH is a measure of the acidity or basicity of an aqueous solution.
Identifier: GO:0009268
Parent terms: is a response to abiotic stimulus
Child terms with annotated genes: response to alkaline pH (2); response to acidic pH (15); cellular response to pH (19)
